Organism: Homo sapiens
Source: MSigDB 2026.2.Hs, Human Phenotype Ontology

Members (22):
CEACAM3, CEACAM6, CFTR, CLCA4, DCTN4, EDNRA, FCGR2A, GCLC, GSTM3, GUCY2C, HFE, HMOX1, KCNN4, MIF, SERPINA1, SLC11A1, SLC18A3, SLC26A9, SLC6A14, SLC9A3, STX1A, TGFB1

Gene set: HP_MECHANICAL_ILEUS
Mechanical ileus
Exact source: HP:0010676
